Organism: Homo sapiens
Source: Harmonizome dataset Pathway Commons Protein-Protein Interactions
Set type: interacting protein
Association: protein-protein associations from low-throughput or high-throughput protein-protein interaction data
Measurement: association by data aggregation

Genes (8):
- HNF4A (hepatocyte nuclear factor 4 alpha)
- PCNA (proliferating cell nuclear antigen)
- RAD9A (RAD9 checkpoint clamp component A)
- RFC4 (replication factor C subunit 4)
- SUMO2 (small ubiquitin like modifier 2)
- UBC (ubiquitin C)
- USP1 (ubiquitin specific peptidase 1)
- WDR48 (WD repeat domain 48)

Set: ATAD5
ATPase family, AAA domain containing 5.  (NCBI Entrez Gene Database, 79915)
Link: http://www.ncbi.nlm.nih.gov/gene/79915
